tRNA-dihydrouridine17 synthase activity
Drosophila melanogaster, Gene Ontology annotations

Catalysis of the reaction: a 5,6-dihydrouracil17 in tRNA + NAD(P) = H+ + a uracil17 in tRNA + NAD(P)H.

Identifier: GO:0102263
Parent terms: is a tRNA dihydrouridine synthase activity
Aspect: molecular function
Evidence codes: ISS sequence or structural similarity

Genes annotated directly (1):
- Dus1 (Dihydrouridine synthase 1): enables, ISS
